bronchogenic carcinoma cell
Homo sapiens, TISSUES (Jensen lab), knowledge channel; confidence from 1 to 5

Any of a large group of carcinomas of the lung, so called because they arise from the epithelium of the bronchial tree. Four primary subtypes are distinguished: adenocarcinoma of the lung, large cell carcinoma, small cell carcinoma, and squamous cell carcinoma.

Identifier: BTO:0002061
Parent terms: is a lung cancer cell
Child terms with annotated genes: non-small cell lung cancer cell (27)
Aspect: BrendaTissueOBO

Genes annotated directly: confidence 4, UniProtKB-RC (27):
ASH1L, ATAD1, ATAD3A, ATP6V1F, ATRIP, C14orf93, CBFA2T3, CRMP1, EPCAM, FAM76B, FOS, GUF1, HOXB7, HTR1A, HUNK, KIF14, KIF16B, KMT2A, NUDT6, PRRC2B, RPS27A, TARS1, TRAF3IP3, UBA52, UBB,
UBC, XPA
